Gene list: Fetal Development-L1-ELF3 AGBL2 Positive Cells
Species: Homo sapiens
Database: Enrichr library Azimuth 2023
Set type: marker genes of a cell type
Resource: https://azimuth.hubmapconsortium.org/

Genes (9):
AGBL2 ELF3 MB MYH7 MYL2 MYL3 MYL7 TNNC1 TNNI1
